Organism: Homo sapiens
Source: Enrichr library Rummagene signatures
Set type: gene sets mined from supplementary tables of open-access papers
Resource: https://rummagene.com/

Labelled down (19):
HBQ1, JUN, RHOBTB1, AKAP12, GNB4, GYPA, TRPT1, NEFL, GYPE, CXCL5, CXCL6, GUCY1A1, SESN3, PRRC2C, MMD, FKBP5, NRG1, GYPB, ITGB3

Gene list: PMC6466794-13075 2019 1862 MOESM2 ESM.docx-0-Down-regulated Genes 2-Fold
Study: PMC6466794
